Organism: Mus musculus
Source: miEAA, miRTarBase mature

microRNAs (7):
- mmu-miR-34b-5p
- mmu-miR-301b-3p
- mmu-miR-15a-5p
- mmu-miR-7b-5p
- mmu-miR-297a-5p
- mmu-let-7b-5p
- mmu-miR-362-5p

microRNA set: Kcna1
